# Hair cells, Neuromast

Organism: Danio rerio
Source: singleCellBase
Tissue: Neuromast

Markers, PMID 32109392 (5):
pvalb8, s100s, s100t, tekt3, tmc2b

Markers, PMID 32109392 (1):
- myo6b (myosin VIb)

Subtypes: Mature hair cells; Immature and mature hair cells
Papers: Epithelial Planar Bipolarity Emerges from Notch-Mediated Asymmetric Inhibition of Emx2
